Organism: Xenopus tropicalis
Source: Alliance of Genome Resources disease annotations
Evidence codes: IEA electronic annotation

Associated genes (1):
- cdkn1a (cyclin-dependent kinase inhibitor 1A): marker via orthology, IEA based on CDKN1A (Hsa)

Disease: maxillary sinus squamous cell carcinoma
A squamous cell carcinoma that is located in the maxillary sinus.
Identifier: DOID:7910
Synonyms: epidermoid carcinoma of the maxillofacial sinus
Parent terms: is a maxillary sinus cancer; is a squamous cell carcinoma
